# Nfya (nuclear transcription factor-Y alpha)

Organism: Mus musculus
Source: TFLink, small-scale evidence

Targets (15):
- Adipoq (adiponectin, C1Q and collagen domain containing): inferred by curator [TRRUST]; PMID 16954217, 29087512
- Cdk1 (cyclin dependent kinase 1): chromatin immunoprecipitation assay, inferred by curator [GTRD, TRRUST]; PMID 29087512, 27924024, 24477232
- Bmal1 (basic helix-loop-helix ARNT like 1): chromatin immunoprecipitation assay, inferred by curator [GTRD, TRRUST]; PMID 29087512, 24030830, 27924024
- Dspp (dentin sialophosphoprotein): inferred by curator [TRRUST]; PMID 20843790, 29087512
- Srebf1 (sterol regulatory element binding transcription factor 1): inferred by curator [TRRUST]; PMID 29087512, 10918064
- H2-Ab1 (histocompatibility 2, class II antigen A, beta 1): inferred by curator [TRRUST]; PMID 7592651, 29087512; chromatin immunoprecipitation assay, inferred by curator [GTRD, TRRUST]; PMID 7592651, 29087512, 27924024
- Hspa5 (heat shock protein family A (Hsp70) member 5): chromatin immunoprecipitation assay, inferred by curator [GTRD, TRRUST]; PMID 29087512, 27924024, 21705419
- Cldn11 (claudin 11): inferred by curator [TRRUST]; PMID 29087512, 17226765
- E2f1 (E2F transcription factor 1): chromatin immunoprecipitation assay, inferred by curator [GTRD, TRRUST]; PMID 29087512, 20952509, 27924024
- Ogg1 (8-oxoguanine DNA-glycosylase 1): chromatin immunoprecipitation assay, inferred by curator [GTRD, TRRUST]; PMID 17989114, 29087512, 27924024
- Hspb1 (heat shock protein family B (small) member 1): inferred by curator [TRRUST]; PMID 29087512, 21705419
- Ccnd2 (cyclin D2): inferred by curator [TRRUST]; PMID 29087512, 9339900
- Hspa1b (heat shock protein family A (Hsp70) member 1B): chromatin immunoprecipitation assay, inferred by curator [GTRD, TRRUST]; PMID 29087512, 27924024, 21705419
- Mapk1 (mitogen-activated protein kinase 1): chromatin immunoprecipitation assay, inferred by curator [GTRD, TRRUST]; PMID 10727414, 29087512, 27924024
- Trp53 (transformation related protein 53): chromatin immunoprecipitation assay, inferred by curator [GTRD, TRRUST]; PMID 29087512, 20952509, 27924024
